branchiootic syndrome 1
Mus musculus, Alliance of Genome Resources disease annotations

A branchiootic syndrome that has material basis in heterozygous mutation in the EYA1 gene on chromosome 8q13.

Identifier: DOID:0061209
Synonyms: BOS1; BO syndrome 1
Parent terms: is a autosomal dominant disease; is a branchiootic syndrome
Evidence codes: IEA electronic annotation

Associated genes (1):
- Eya1 (EYA transcriptional coactivator and phosphatase 1): implicated via orthology, IEA based on EYA1 (Hsa)
